Gene list: Swelling, mass, or lump in head and neck [Space-occupying lesion, intracranial NOS]
Species: Homo sapiens
Database: Enrichr library PheWeb 2019
Set type: genes mapped to variants associated with a trait
Resource: http://pheweb.sph.umich.edu/

Genes (19):
BEGAIN CEACAM21 CERS4 CTD-3105H18.16 DOK5 DPP10 FAM110C FRG1 FRMPD4 ITPRID1 LACTB LHX5 MUC17 RPS27L SEC14L1 STXBP5L TENM4 UMAD1 VMA21
